# CBX5

Organism: Homo sapiens
Source: Harmonizome dataset Pathway Commons Protein-Protein Interactions
Set type: interacting protein
Association: protein-protein associations from low-throughput or high-throughput protein-protein interaction data
Measurement: association by data aggregation

chromobox homolog 5. This gene encodes a highly conserved nonhistone protein, which is a member of the heterochromatin protein family. The protein is enriched in the heterochromatin and associated with centromeres. The protein has a single N-terminal chromodomain which can bind to histone proteins via methylated lysine residues, and a C-terminal chromo shadow-domain (CSD) which is responsible for the homodimerization and interaction with a number of chromatin-associated nonhistone proteins. The encoded product is involved in the formation of functional kinetochore through interaction with essential kinetochore proteins. The gene has a pseudogene located on chromosome 3. Multiple alternatively spliced variants, encoding the same protein, have been identified. [provided by RefSeq, Jul 2008] (NCBI Entrez Gene Database, 23468)

Genes (283):
ACP2, ACTB, ACTBL2, ACTC1, ACTL6A, ADNP, ADNP2, AGL, AHDC1, ARHGDIA, ARL5A, ASF1A, ASF1B, ASXL1, ATE1, ATRX, AURKB, BARD1, BCL11B, BCL7A, BGLAP, C2orf69, CAD, CALM1, CAPNS1,
CBX1, CBX3, CBX8, CCDC148, CDCA8, CHAF1A, CHAF1B, CHAMP1, CHD1L, CHD3, CHD4, CHD5, CRYZ, DAAM1, DDX21, DEK, DHX9, DNAJA1, DNMT1, DNMT3A, DNMT3B, DSN1, DTNA, E2F1, EEF1A1,
EHMT1, EHMT2, EIF5B, ELOA2, ELOC, ENO1, FAT1, FMN1, FSHR, GTF2I, H1-1, H1-2, H1-4, H1-5, H2AC25, H2AC4, H2AC7, H2AX, H2AZ2, H2BC26, H2BC3, H2BC7, H3-3A, H3-4, H3C15,
H3C2, H4C6, HDAC1, HDAC2, HDAC4, HDAC5, HDAC9, HDLBP, HEMGN, HNF4A, HNRNPU, HNRNPUL2, HP1BP3, HSP90AA1, HSP90AB1, HSPA5, HSPA6, HSPA8, HSPD1, HTR7, INCENP, INTS1, IPO8, IQGAP1, KDM1A,
KLF11, KMT5C, KPNA2, KPNA3, KPNA4, L3MBTL1, LBR, LRIF1, LRP2, LUZP2, MACROH2A1, MACROH2A2, MAP7D3, MATR3, MAU2, MAX, MBD1, MCC, MCM7, MDM2, MECP2, MFAP4, MIS12, MKI67, MYC,
MYH14, MYH9, MYLK2, NARF, NINL, NIPBL, NLN, NR2F1, NRF1, NSD3, NSL1, OFD1, ORC1, ORC2, ORC3, PARP1, PARP2, PFKP, PHF14, PMF1, POGZ, POTEE, PPP1CA, PPP2CA, PPP2CB,
PPP2R5A, PPP2R5E, PRKACA, PRKDC, PRMT5, PRR14, RAN, RARA, RB1, RBBP4, RBBP7, RCC1, RIF1, RLF, RPL11, RPL12, RPL23, RPL23A, RPL26, RPL26L1, RPL27A, RPL30, RPL5, RPLP0, RPLP1,
RPS11, RPS13, RPS15A, RPS17, RPS18, RPS25, RPS3, RPS3A, RPS4Y1, RPS5, RPSA, S100A2, SCAI, SENP7, SETDB1, SFPQ, SGO1, SIRT7, SLC25A3, SLC25A5, SMARCA2, SMARCA4, SMC2, SMG6, SP1,
SP100, SPG7, SPTAN1, SRPK1, SRPK2, SSB, SSH1, STAM2, SUB1, SUMO2, SUPT16H, SUPT6H, SUV39H1, SUV39H2, SUZ12, TAF1, TAF4, TBP, TIMM50, TNKS, TOP1, TRIM24, TRIM28, TRIM33, TRIM39,
TUBA1A, TUBA1B, TUBA1C, TUBA4A, TUBA8, TUBB, TUBB1, TUBB2A, TUBB3, TUBB6, TUFM, TUT4, UBC, VHL, WBP4, WDR77, WIZ, XRCC5, XRCC6, XRN1, ZBED4, ZBTB16, ZFP1, ZFP82, ZMYM3,
ZNF16, ZNF195, ZNF227, ZNF264, ZNF274, ZNF280D, ZNF283, ZNF302, ZNF324, ZNF324B, ZNF45, ZNF460, ZNF462, ZNF483, ZNF518A, ZNF552, ZNF566, ZNF568, ZNF569, ZNF585A, ZNF585B, ZNF620, ZNF625, ZNF649, ZNF670,
ZNF688, ZNF689, ZNF724, ZNF747, ZNF764, ZNF773, ZNF8, ZNF829

Link: http://www.ncbi.nlm.nih.gov/gene/23468
